Organism: Homo sapiens
Source: Harmonizome dataset GeneRIF Biological Term Annotations
Set type: biological term
Association: gene-biological term associations from literature-supported statements describing functions of genes
Measurement: association by literature curation

Genes (47):
APOC1, APOE, APP, AVP, BDNF, BMP2, BPIFA1, CACNA1C, CNR1, COMT, CYP19A1, DISC1, DRD2, DTNBP1, EGFR, ESR1, FMR1, GABRA2, GCG, GRIN2A, IGF1, IL6, MAOA, MET, MIR137,
MOG, MTHFR, NPPB, NR1D1, NRG1, OPRD1, OXTR, PCA3, PYY, RGS4, RPS6KA3, SCGB1A1, SCNN1A, SFTPD, SLC6A4, SMS, SPP1, TMEM132D, TNF, TOMM40, TPH2, ZDHHC8

Gene list: volumes
